Organism: Homo sapiens
Source: Harmonizome dataset GWAS Catalog SNP-Phenotype Associations
Set type: phenotype
Association: gene-phenotype associations by manual GWAS curation
Measurement: genetic association by data aggregation from genome-wide association and other genetic association studies

Genes (9):
ZNF292, F13A1, MPP7, SLC44A5, CUBN, DNAH11, CLVS1, NME9, ABCA1

Gene list: MRI atrophy measures
Link: https://www.ebi.ac.uk/gwas/search?query=MRI atrophy measures
